# subependymal giant cell astrocytoma

Organism: Homo sapiens
Source: Rat Genome Database disease ontology annotations
Evidence codes: IAGP association of genotype and phenotype

Genes annotated directly (2):
- CACNA1A (calcium voltage-gated channel subunit alpha1 A): IAGP from ClinVar PMID:25741868
- TSC2 (TSC complex subunit 2): IAGP from ClinVar PMID:10205261; IAGP from ClinVar PMID:11112665

Identifier: DOID:5077
Synonyms: SEGA
Parent terms: is a subependymal glioma
